CREB3L1 (cAMP responsive element binding protein 3 like 1)
Homo sapiens, RegNetwork

Targets (13):
PRKX SLC1A4 PRKACB CREM AQP2 GSK3B EP300 PRKACG PRKACA MITF CREBBP CREB3L1 CREB3L3
